Organism: Homo sapiens
Source: Rat Genome Database disease ontology annotations
Evidence codes: IAGP association of genotype and phenotype

Genes annotated directly (1):
- ABCG5 (ATP binding cassette subfamily G member 5): IAGP from ClinVar; IAGP from OMIM; IAGP from ClinVar PMID:25741868; 1 more

Disease: sitosterolemia 2
A sitosterolemia that has material basis in homozygous or compound heterozygous mutation in the ABCG5 gene on chromosome 2p21.
Identifier: DOID:0060983
Synonyms: ABCG5-related condition; STSL2
Parent terms: is a sitosterolemia
